Brooke-Spiegler syndrome
Rattus norvegicus, Rat Genome Database disease ontology annotations

A skin disease that is characterized by the development of several types of tumors from the skin, has material basis in heterozygous mutation in the CYLD gene on chromosome 16q12.

Identifier: DOID:0050693
Synonyms: Ancell-Spiegler cylindromas; BRSS; BSS; CYLD cutaneous syndrome; dermal eccrine cylindroma; familial cylindromatosis
Parent terms: is a autosomal dominant disease; is a Skin Neoplasms; is a Hereditary Neoplastic Syndromes
Evidence codes: ISO sequence orthology

Genes annotated directly (1):
- Cyld (CYLD lysine 63 deubiquitinase): ISO from OMIM; ISO from ClinVar PMID:10835629; ISO from CTD PMID:18234730
